BIOCARTA_CTCF_PATHWAY
Rattus norvegicus, MSigDB C2, Enrichment Map gene sets

Note: members projected from human orthologs

Genes (21):
Cd79b, Cdkn1b, Cdkn2a, Ctcf, Mdm2, Mtor, Myc, Pik3cg, Pik3r1, Ppp2ca, Pten, Smad1, Smad4, Smad5, Tgfb1, Tgfb2, Tgfb3, Tgfbr1, Tgfbr2, Tgfbr3, Tp53
